Organism: Mus musculus
Source: miEAA, miRTarBase mature

microRNAs (2):
- mmu-miR-26a-5p
- mmu-miR-7b-5p

microRNA set: Ppp1r9b
